Organism: Bos taurus
Source: Gene Ontology annotations
Aspect: biological process
Evidence codes: IEA electronic annotation; ISS sequence or structural similarity

Genes annotated directly (3):
- GREM1 (gremlin 1, DAN family BMP antagonist): involved in, IEA
- MAD2L2 (mitotic arrest deficient 2 like 2): involved in, IEA
- SMAD7 (SMAD family member 7): involved in, IEA

Genes annotated directly: involved in, ISS (6):
- MCRIP1 (MAPK regulated corepressor interacting protein 1)
- TGFBR1 (transforming growth factor beta receptor 1)
- CTNNB1 (catenin beta 1)
- QKI (QKI, KH domain containing RNA binding)
- APLF (aprataxin and PNKP like factor)
- ELL3 (elongation factor for RNA polymerase II 3)

Further genes annotated to more specific terms (50):
A0AAF6ZDH4, AGT, ALX1, AXIN2, BMP4, BMP7, COL1A1, CRB2, EFNA1, EMP2, ENG, EPHA4, F1MNS7, FBXO11, FOXA2, FOXC1, GCNT2, GLIPR2, GSK3B, IL17RD, IL1B, IL6, KAT8, KDM1A, LDLRAD4,
LEF1, LOXL2, MARK1, MTOR, NOG, NOTCH1, PPP2CA, SDCBP, SDHAF2, SMAD2, SMAD3, SNAI1, SPRED1, SPRED2, SPRY1, SPRY2, SPSB3, TBX20, TGFB1, TGFB1I1, TGFB2, TWIST1, USF3, VASN, ZNF750

GO term: regulation of epithelial to mesenchymal transition
Any process that modulates the rate, frequency, or extent of epithelial to mesenchymal transition. Epithelial to mesenchymal transition where an epithelial cell loses apical/basolateral polarity, severs intercellular adhesive junctions, degrades basement membrane components and becomes a migratory mesenchymal cell.
Identifier: GO:0010717
Parent terms: is a regulation of cell differentiation
Regulates: regulates epithelial to mesenchymal transition
Child terms with annotated genes: positive regulation of epithelial to mesenchymal transition (28); negative regulation of epithelial to mesenchymal transition (23); regulation of cardiac epithelial to mesenchymal transition (4)
